iModulon: Thr/Ser iModulon
Species: Escherichia coli K-12 MG1655
Database: iModulonDB, dataset modulome
Regulator: TdcA+TdcR+IHF+Fnr+Crp
Function: Threonine/serine transport and catabolism during anaerobiosis
Category: Amino Acid Metabolism
Overlap with the known regulon: precision 100%, recall 100%
Method: independent component analysis of an RNA expression compendium
Expression variance explained: 0.40%

Member genes:
- tdcF (b3113): putative enamine/imine deaminase [Amino acid transport and metabolism]
- tdcE (b3114): 2-ketobutyrate formate-lyase/pyruvate formate-lyase 4 [Energy production and conversion]
- tdcD (b3115): propionate kinase [Nucleotide transport and metabolism]
- tdcC (b3116): threonine/serine:H(+) symporter [Amino acid transport and metabolism]
- tdcB (b3117): catabolic threonine dehydratase [Amino acid transport and metabolism]
- tdcA (b3118): DNA-binding transcriptional activator TdcA [Transcription]
- tdcG (b4471): L-serine deaminase III [Amino acid transport and metabolism]
